immunodeficiency 18
Rattus norvegicus, Alliance of Genome Resources disease annotations

A primary immunodeficiency disease characterized by onset in infancy or early childhood of recurrent infections with variable severity that has material basis in homozygous or compound heterozygous mutation in the CD3E gene on chromosome 11q23.3.

Identifier: DOID:0111971
Synonyms: CD3-epsilon deficiency; IMD18; immunodeficiency due to defect in CD3-Epsilon
Parent terms: is a autosomal recessive disease; is a primary immunodeficiency disease
Evidence codes: IEA electronic annotation

Associated genes (1):
- Cd3e (CD3 epsilon subunit of T-cell receptor complex): implicated via orthology, IEA based on CD3E (Hsa)
